Organism: Mus musculus
Source: singleCellBase
Tissue: Kidney

Markers, PMID 31689386 (2):
- Cdh5 (cadherin 5)
- Kdr (kinase insert domain protein receptor)

Cell type: Arterial cells, Kidney
Papers: Single-Cell Profiling Reveals Sex, Lineage, and Regional Diversity in the Mouse Kidney
